Organism: Homo sapiens
Source: Enrichr library Rare Diseases GeneRIF Gene Lists
Set type: genes associated with a disease
Resource: https://www.ncbi.nlm.nih.gov/gene/about-generif

Genes (9):
ELP1 WNK1 SPTLC1 RAB7A NGF NTRK1 CCT5 LIFR PKLR

Gene list: Insensitivity to pain congenital with anhidrosis
